Organism: Xenopus laevis
Source: Alliance of Genome Resources disease annotations
Evidence codes: IEA electronic annotation

Associated genes (2):
- zmpste24.L (zinc metallopeptidase STE24 L homeolog): implicated via orthology, IEA based on ZMPSTE24 (Hsa)
- zmpste24.S (zinc metallopeptidase STE24 S homeolog): implicated via orthology, IEA based on ZMPSTE24 (Hsa)

Disease: mandibuloacral dysplasia type B lipodystrophy
A mandibuloacral dysplasia that has material basis in compound heterozygous mutation in the ZMPSTE24 gene on chromosome 1p34 and that is characterized by postnatal growth retardation, craniofacial anomalies such as mandibular hypoplasia, skeletal anomalies such as progressive osteolysis of the terminal phalanges and clavicles, and skin changes such as mottled hyperpigmentation and atrophy. The lipodystrophy is characterized by generalized loss of subcutaneous fat involving the face, trunk, and extremities.
Identifier: DOID:0081129
Synonyms: lipodystrophy type B associated with mandibuloacral dysplasia; MADB; Mandibuloacral Dysplasia with Type B Lipodystrophy
Parent terms: is a autosomal recessive disease; is a mandibuloacral dysplasia; is a lipodystrophy; is a Craniofacial Abnormalities
